Organism: Homo sapiens
Source: miEAA, NPInter precursor

microRNAs (1):
hsa-mir-26a-1

microRNA set: SLC35A4
